Organism: Homo sapiens
Source: DSigDB
Evidence: PubChem bioassay activity

Targets (11):
- NFKB1 (nuclear factor kappa B subunit 1): Potency 8.9125 uM
- MTOR (mechanistic target of rapamycin kinase): Potency 18.4927 uM
- DRD1 (dopamine receptor D1): Potency 12.5893 uM
- TP53 (tumor protein p53): Potency 12.5893 uM; Potency 19.9526 uM
- CYP2C19 (cytochrome P450 family 2 subfamily C member 19): Potency 10.0 uM
- ATAD5 (ATPase family AAA domain containing 5): Potency 23.0999 uM
- CYP1A2 (cytochrome P450 family 1 subfamily A member 2)
- CYP2D6 (cytochrome P450 family 2 subfamily D member 6 (gene/pseudogene)): Potency 0.1259 uM
- CYP3A4 (cytochrome P450 family 3 subfamily A member 4): Potency 10.0 uM
- THPO (thrombopoietin): Potency 12.5893 uM
- ATXN2 (ataxin 2): Potency 19.9526 uM; Potency 35.4813 uM

Compound: Lu 19005
